# PMC7744373 F5

Organism: Homo sapiens
Source: Enrichr library PFOCR Pathways 2023
Set type: genes read from a pathway figure of a published paper
Resource: https://pfocr.wikipathways.org/

Genes (14):
BAD, PLP2, PTEN, PXN, APC, BRAF, INS, INS2, SHE, ILK, VCL, CRK, F2, VASP

Study: PMC7744373
